acyl-CoA oxidase activity (GO:0003997)
Mus musculus, miEAA, GO Annotations indirect mature

microRNAs (2):
- mmu-miR-124-3p
- mmu-miR-324-3p
